Organism: Homo sapiens
Source: ChEA3 tissue library, pancreas
Content: genes co-expressed with the factor in samples of this tissue

Co-expressed genes (300):
CENPL, DSN1, RAD51, AUNIP, CCNE2, FEN1, MTBP, MTFR2, BIRC5, AURKA, RAE1, TK1, RFC5, DSCC1, RFC4, RNASEH2A, MCM10, BORA, ZWINT, CDK5RAP1, CENPA, UBE2C, TRAIP, NCAPH, SHCBP1,
AURKB, DNAJC9, FBXO5, CDC6, ORC1, QTRT2, CENPN, SPC24, MIS18A, NEU3, CDCA3, ZNF887P, CWF19L1, CDK1, RFC2, KNSTRN, GEN1, SGO1, LRR1, E2F8, CENPM, GINS1, CCNB1, PRIM2, CDC45,
DBF4, UBE2T, KIF18A, CDC20, KPNA2, DHX35, RDM1, EME1, DTL, ADORA2B, CDCA5, CDCA8, CCNE1, CDCA4, EXO1, RAD54L, KIF20A, BUB3, TDP1, ESCO2, CENPO, TRIP13, L3HYPDH, POLE3, DTYMK,
KIF23, GINS2, RUVBL1, NDC80, HAUS8, MELK, ZWILCH, RACGAP1, MCM8, TOE1, DONSON, PDCD2L, AIMP2, CCNA2, DKC1, DDIAS, OIP5, CNOT9, NUSAP1, HASPIN, ALYREF, PIMREG, CCNB2, FIRRM, CHEK1,
POLR2D, CIP2A, CKAP2L, CKS1B, HSF2BP, FANCM, WDR76, SPAG5, FANCI, MASTL, NOP56, PSMD11, HAUS2, C5orf34, MAD2L1, HJURP, SAE1, MRM2, PLK1, SPDL1, PPAT, MRGBP, CENPH, PRC1, NUDT1,
NCAPG2, CKAP2, NUDT15, TFAM, CDCA2, FIGNL1, DCAF4, PHF19, SNRNP40, PA2G4, KIF2C, RFWD3, RFC3, PNPT1, MCM2, MCM3, RAD54B, TYMS, PCNA, CHAF1B, TROAP, DLGAP5, NUDCD1, RPL39L, KIF24,
PTTG1, PNO1, ACOT7, EIF2S1, PPIH, PLK4, IDH3B, MYBL2, RANBP1, GTSE1, RUVBL2, CABYR, MCM4, PARPBP, VRK1, AIRIM, TPX2, WRAP53, NCAPG, RAN, BUB1, TIMCC, NEK2, C19orf48P, BCL2L12,
RP11-381E24.1, KIF22, POLQ, FAM111B, NLE1, TCF19, CDC25A, CDCA7, NUP37, SUV39H2, SRSF2, CENPI, ALG10, PCGF6, GINS3, EIF4A3, SKA1, ADSL, UTP6, DEPDC1, PMS2P1, HSPA14, BRCA2, CDC25C, RRM2,
CDK7, PLD6, MGME1, RAD51B, DDX18, EZH2, HROB, RUMY1, TUBA1B, NSDHL, DCUN1D5, DIAPH3, WDHD1, E2F7, TEDC2, PSMC3IP, SF3A3, PHB1, DAP3, BRIX1, MTHFD1, PRIM1, USP39, KIF4A, PRMT5,
LIN9, PSRC1, CDCA7L, G2E3, SUPV3L1, BUB1B, CCT5, HOXB7, NIP7, MRPL37, UTP15, HYLS1, PTDSS1, NUP93, UCK2, ILF2, GMPS, LYAR, UHRF1, FH, RHEBL1, RAET1K, BLM, RAD51AP1, NUP85,
SACK1D, SNRPC, ACTL6A, CSTF2, CCNF, ESPL1, ARHGAP11A, PIGW, CTNNBL1, NUP88, PSMC1, KIFC1, ERCC6L, MRPL3, POLA2, FOXM1, CTNNAL1, OGFOD1, FANCG, THOC3, PCLAF, CSNK2B, SENP3-EIF4A1, TUBA1C, CENPK,
ZNF695, NUDT19, NUP107, ZHX1-C8orf76, AHSA1, RP11-345J4.5, TIMM23, WDR43, MCM6, CENPW, CEP55, NME1, GLRX3, PSMD4, UTP4, E2F1, URB2, MRPL15, POC1A, MRTO4, TMEM171, ZNF488, PCOLCE2, PRMT3, CDC123

Transcription factor: ZNF530 (zinc finger protein 530)
